# UDP-N-acetylglucosamine Biosynthetic Process (GO:0006048)

Organism: Homo sapiens
Source: Enrichr library GO Biological Process 2026
Set type: genes annotated to a Gene Ontology biological process
Resource: http://www.geneontology.org/

Genes (9):
AMDHD2, GFPT1, GFPT2, GNPDA1, GNPDA2, NAGK, PGM3, UAP1, UAP1L1
